Organism: Xenopus tropicalis
Source: Alliance of Genome Resources disease annotations
Evidence codes: IEA electronic annotation

Associated genes (1):
- srsf6 (serine/arginine-rich splicing factor 6): implicated via orthology, IEA based on SRSF6 (Hsa)

Disease: spermatogenic failure 3
A spermatogenic failure that is characterized by autosomal dominant inheritance of nonobstructive asthenozoospermia that has material basis in heterozygous mutation in the SLC26A8 gene on chromosome 6p21.
Identifier: DOID:0070168
Synonyms: non-obstructive azoospermia; nonobstructive azoospermia; SPGF3
Parent terms: is a autosomal dominant disease; is a spermatogenic failure; is a azoospermia
